Neuron-glial antigen 2(NG2) cell, Brain
Mus musculus, CellMarker 2.0

Papers: Reactivity and increased proliferation of NG2 cells following central nervous system infection with Theiler's murine encephalomyelitis virus. Journal of neuroinflammation 2020 (PMID 33272299) | Transient astrocyte-like NG2 glia subpopulation emerges solely following permanent brain ischemia. Glia 2021 (PMID 34314531)
Tissue: Brain
Condition: normal

Marker genes (8):
- Cspg4 (chondroitin sulfate proteoglycan 4): experiment (PMID 34314531)
- Ube2c (ubiquitin-conjugating enzyme E2C): experiment (PMID 34314531)
- Rrm2 (ribonucleotide reductase M2): experiment (PMID 34314531)
- Pdgfrα: experiment (PMID 34314531)
- Iba1 (induction of brown adipocytes 1): experiment (PMID 33272299)
- Spc24 (SPC24, NDC80 kinetochore complex component, homolog (S. cerevisiae)): experiment (PMID 34314531)
- Birc5 (baculoviral IAP repeat-containing 5): experiment (PMID 34314531)
- Pbk (PDZ binding kinase): experiment (PMID 34314531)
